chitin deacetylase activity
Candida albicans SC5314, Gene Ontology annotations

Catalysis of the reaction: chitin + H2O = chitosan + acetate.

Identifier: GO:0004099
Parent terms: is a hydrolase activity, acting on carbon-nitrogen (but not peptide) bonds, in linear amides; is a deacetylase activity
Aspect: molecular function
Evidence codes: IBA biological aspect of ancestor; IMP mutant phenotype

Genes annotated directly (1):
- CDA2 (chitin deacetylase): enables, IMP PMID:41091825; IBA
